# OSGEPL1-AS1

Organism: Homo sapiens
Source: Enrichr library lncHUB lncRNA Co-Expression
Set type: genes whose expression correlates most with the named gene across public RNA-seq samples
Resource: https://amp.pharm.mssm.edu/lnchub/

Genes (100):
- AGAP4 (ArfGAP with GTPase domain, ankyrin repeat and PH domain 4)
- AGAP5 (ArfGAP with GTPase domain, ankyrin repeat and PH domain 5)
- AGAP6 (ArfGAP with GTPase domain, ankyrin repeat and PH domain 6)
- ANKAR (ankyrin and armadillo repeat containing)
- ANKRD16 (ankyrin repeat domain 16)
- ARIH2OS (ARIH2 opposite strand lncRNA)
- BCS1L (BCS1 ubiquinol-cytochrome c reductase complex chaperone)
- C14orf93 (chromosome 14 open reading frame 93)
- C15orf40 (chromosome 15 open reading frame 40)
- C2orf42 (chromosome 2 open reading frame 42)
- C2orf92 (chromosome 2 open reading frame 92)
- C3orf62 (chromosome 3 open reading frame 62)
- CARF (calcium responsive transcription factor)
- CATSPERE (catsper channel auxiliary subunit epsilon)
- CLHC1 (clathrin heavy chain linker domain containing 1)
- CNBD2 (cyclic nucleotide binding domain containing 2)
- COA5 (cytochrome c oxidase assembly factor 5)
- CRYZL1 (crystallin zeta like 1)
- DPH5 (diphthamide biosynthesis 5)
- DUSP28 (dual specificity phosphatase 28)
- DXO (decapping exoribonuclease)
- EXOG (exo/endonuclease G)
- FAM186B (family with sequence similarity 186 member B)
- FAM216A (family with sequence similarity 216 member A)
- FAM228B (family with sequence similarity 228 member B)
- FAM229A (family with sequence similarity 229 member A)
- FASTKD1 (FASTK mitochondrial RNA regulator 1)
- FDXACB1 (ferredoxin-fold anticodon binding domain containing 1)
- HINFP (histone H4 transcription factor)
- IMMP1L (inner mitochondrial membrane peptidase subunit 1)
- ING5 (inhibitor of growth family member 5)
- L3MBTL1 (L3MBTL histone methyl-lysine binding protein 1)
- LIAS (lipoic acid synthetase)
- LIPT1 (lipoyltransferase 1)
- LRRC37B (leucine rich repeat containing 37B)
- LYRM7 (LYR motif containing 7)
- METAP1D (methionyl aminopeptidase type 1D, mitochondrial)
- METTL21A (methyltransferase 21A, HSPA lysine)
- MSH5 (mutS homolog 5)
- MSH5-SAPCD1 (MSH5-SAPCD1 readthrough (NMD candidate))
- MTRF1 (mitochondrial translation release factor 1)
- NAA80 (N-alpha-acetyltransferase 80, NatH catalytic subunit)
- NPIPB2 (nuclear pore complex interacting protein family member B2)
- NPIPB6 (nuclear pore complex interacting protein family member B6)
- NPIPB7 (nuclear pore complex interacting protein family member B7)
- NPIPB8 (nuclear pore complex interacting protein family member B8)
- NPIPB9 (nuclear pore complex interacting protein family member B9)
- NPRL2 (NPR2 like, GATOR1 complex subunit)
- NUDT13 (nudix hydrolase 13)
- ORC4 (origin recognition complex subunit 4)
- ORMDL1 (ORMDL sphingolipid biosynthesis regulator 1)
- OSGEPL1 (O-sialoglycoprotein endopeptidase like 1)
- PGBD4 (piggyBac transposable element derived 4)
- PJVK (pejvakin)
- PMS1 (PMS1 homolog 1, mismatch repair system component)
- POLG2 (DNA polymerase gamma 2, accessory subunit)
- PPIL3 (peptidylprolyl isomerase like 3)
- PPP1R3E (protein phosphatase 1 regulatory subunit 3E)
- PRR3 (proline rich 3)
- PSTK (phosphoseryl-tRNA kinase)
- PTCD2 (pentatricopeptide repeat domain 2)
- PTCD3 (pentatricopeptide repeat domain 3)
- QTGAL (queuosine-tRNA galactosyltransferase)
- RAD52 (RAD52 DNA repair protein)
- RFXAP (regulatory factor X associated protein)
- RPAIN (RPA interacting protein)
- SAPCD1 (suppressor APC domain containing 1)
- SEC31B (SEC31 homolog B, COPII component)
- SMIM11 (small integral membrane protein 11)
- SMIM11B
- SMIM8 (small integral membrane protein 8)
- SPDYE3 (speedy/RINGO cell cycle regulator family member E3)
- SPDYE8 (speedy/RINGO cell cycle regulator family member E8)
- STKLD1 (serine/threonine kinase like domain containing 1)
- SUGP2 (SURP and G-patch domain containing 2)
- SUPT7L (SPT7 like, STAGA complex subunit gamma)
- SYCE2 (synaptonemal complex central element protein 2)
- TAS2R10 (taste 2 receptor member 10)
- TIGD1 (tigger transposable element derived 1)
- TMEM42 (transmembrane protein 42)
- TOMM20L (translocase of outer mitochondrial membrane 20 like)
- TRIM73 (tripartite motif containing 73)
- TRMT10B (tRNA methyltransferase 10B)
- TSSK3 (testis specific serine kinase 3)
- TSSK6 (testis specific serine kinase 6)
- TTC32 (tetratricopeptide repeat domain 32)
- TUBGCP4 (tubulin gamma complex component 4)
- TZMP1 (transition zone microprotein 1)
- UPF3A (UPF3A regulator of nonsense mediated mRNA decay)
- UQCC6 (ubiquinol-cytochrome c reductase complex assembly factor 6)
- WDR73 (WD repeat domain 73)
- ZBED11 (zinc finger BED-type containing 11)
- ZC3H8 (zinc finger CCCH-type containing 8)
- ZKSCAN3 (zinc finger with KRAB and SCAN domains 3)
- ZKSCAN7 (zinc finger with KRAB and SCAN domains 7)
- ZNF169 (zinc finger protein 169)
- ZNF177 (zinc finger protein 177)
- ZNF2 (zinc finger protein 2)
- ZNF546 (zinc finger protein 546)
- ZNF660 (zinc finger protein 660)
